Organism: Saccharomyces cerevisiae
Source: YeastEnrichr library GO Biological Process 2018
Set type: genes annotated to a Gene Ontology biological process

Genes (26):
- SEC27 (coatomer subunit beta')
- SNA2 (Sna2p)
- DID4 (ESCRT-III subunit protein DID4)
- VTA1 (Vta1p)
- VPS60 (Vps60p)
- PKH2 (serine/threonine protein kinase PKH2)
- MVB12 (ubiquitin-binding ESCRT-I subunit protein MVB12)
- YPT52 (Rab family GTPase YPT52)
- VPS4 (AAA family ATPase VPS4)
- VPS8 (CORVET complex membrane-binding subunit VPS8)
- ELO2 (fatty acid elongase ELO2)
- ELO3 (fatty acid elongase ELO3)
- VPS68 (Vps68p)
- SNA3 (Sna3p)
- IST1 (Ist1p)
- MUK1 (guanine nucleotide exchange factor MUK1)
- VPS9 (guanine nucleotide exchange factor VPS9)
- PKH1 (serine/threonine protein kinase PKH1)
- VPS21 (Rab family GTPase VPS21)
- ENT5 (Ent5p)
- ENT3 (Ent3p)
- RSP5 (NEDD4 family E3 ubiquitin-protein ligase)
- SEC28 (coatomer subunit epsilon)
- VPS55 (Vps55p)
- VPS24 (ESCRT-III subunit protein VPS24)
- DID2 (Did2p)

Set: endosome transport via multivesicular body sorting pathway (GO:0032509)
